Insulin-mediated glucose transport
Homo sapiens, Harmonizome dataset PID Pathways

Link: http://public.ndexbio.org/#/network/145e3376-6194-11e5-8ac5-06603eb7f303
Set type: pathway
Association: protein-pathway associations from curated pathways
Measurement: association by literature curation

Genes (26):
- AKT1 (AKT serine/threonine kinase 1)
- AKT2 (AKT serine/threonine kinase 2)
- ASIP (agouti signaling protein)
- GSK3B (glycogen synthase kinase 3 beta)
- GYS1 (glycogen synthase 1)
- INS (insulin)
- INSR (insulin receptor)
- LNPEP (leucyl and cystinyl aminopeptidase)
- PPP1CC (protein phosphatase 1 catalytic subunit gamma)
- PPP1R3A (protein phosphatase 1 regulatory subunit 3A)
- PRKCI (protein kinase C iota)
- PRKCZ (protein kinase C zeta)
- RHOQ (ras homolog family member Q)
- SFN (stratifin)
- SLC2A4 (solute carrier family 2 member 4)
- STX4 (syntaxin 4)
- STXBP4 (syntaxin binding protein 4)
- TBC1D4 (TBC1 domain family member 4)
- TRIP10 (thyroid hormone receptor interactor 10)
- VAMP2 (vesicle associated membrane protein 2)
- YWHAB (tyrosine 3-monooxygenase/tryptophan 5-monooxygenase activation protein beta)
- YWHAE (tyrosine 3-monooxygenase/tryptophan 5-monooxygenase activation protein epsilon)
- YWHAG (tyrosine 3-monooxygenase/tryptophan 5-monooxygenase activation protein gamma)
- YWHAH (tyrosine 3-monooxygenase/tryptophan 5-monooxygenase activation protein eta)
- YWHAQ (tyrosine 3-monooxygenase/tryptophan 5-monooxygenase activation protein theta)
- YWHAZ (tyrosine 3-monooxygenase/tryptophan 5-monooxygenase activation protein zeta)
